Organism: Mus musculus
Source: MSigDB 2026.2.Mm, Mammalian Phenotype Ontology

Members (48):
Apc2, Arhgap35, Atrn, Bicd2, Bloc1s2, Braf, Ccser2, Cdk5, Cdk5r1, Chmp1a, Clcn7, Col4a1, Csmd3, Dab1, Fgf13, Fgf2, Fkrp, Foxc1, Fubp1, Fyn, Gatad2b, Gli3, Hnrnpa3, Hsd17b2, Hspa5,
Id4, Itga6, Jam3, Kif14, Kif2a, Lmnb1, Lmnb2, Marveld1, Pafah1b1, Pex2, Pomgnt1, Psen1, Reln, Srrm4, Suz12, Tmem161b, Top2b, Trp53bp2, Ttl, Tubg1, Usp22, Vcp, Wdfy3

Gene list: MP_ABNORMAL_CEREBRAL_CORTEX_LAYER_MORPHOLOGY
any structural anomaly in one or more of the nearly continuous layers of neurons that each have specific circuit functions with layer I, the outermost layer, near the pial surface and layer VI, the deepest layer, near the white matter tracts
Exact source: MP:0015019
